# cellular response to L-arginine

Organism: Candida albicans SC5314
Source: Gene Ontology annotations
Aspect: biological process
Evidence codes: IBA biological aspect of ancestor

Any process that results in a change in state or activity of a cell (in terms of movement, secretion, enzyme production, gene expression, etc.) as a result of a L-arginine stimulus.

Genes annotated directly (1):
- CAALFM_C406670WA (uncharacterized protein): involved in, IBA

Identifier: GO:1903577
Parent terms: is a cellular response to amino acid stimulus; is a cellular response to nitrogen compound; is a cellular response to oxygen-containing compound; is a response to L-arginine
